Organism: Homo sapiens
Source: Enrichr library CellMarker 2024
Set type: marker genes of a cell type
Resource: http://bio-bigdata.hrbmu.edu.cn/CellMarker/

Genes (14):
- C1QA (complement C1q A chain)
- CD86 (CD86 molecule)
- FCGR1A (Fc gamma receptor Ia)
- TREM2 (triggering receptor expressed on myeloid cells 2)
- CD52 (CD52 molecule)
- C1QB (complement C1q B chain)
- LYZ (lysozyme)
- ITGAX (integrin subunit alpha X)
- FCGR3A (Fc gamma receptor IIIa)
- MRC1 (mannose receptor C-type 1)
- CD163 (CD163 molecule)
- CD14 (CD14 molecule)
- FOLR2 (folate receptor beta)
- CD68 (CD68 molecule)

Set: Macrophage Kidney Human
